# EBV-induced lymphoproliferative disease due to RASGRP1 deficiency

Organism: Homo sapiens
Source: Orphanet rare diseases and associated genes

Associated genes (1):
- RASGRP1 (RAS guanyl releasing protein 1): disease-causing germline mutation(s) (loss of function), PMID:28822832 PMID:29282224

Identifier: ORPHA:664699
Parent terms: is a Inherited cancer-predisposing lymphoproliferative syndrome; is a Immune dysregulation disease with immunodeficiency associated with EBV susceptibility
